Organism: Mus musculus
Source: Alliance of Genome Resources disease annotations
Evidence codes: IEA electronic annotation

Associated genes (1):
- Cnot1 (CCR4-NOT transcription complex, subunit 1): implicated via orthology, IEA based on CNOT1 (Hsa), Not1 (Dme)

Disease: Vissers-Bodmer syndrome
A syndrome that is characterized by global developmental delay with variably impaired intellectual development, speech delay, motor delay, and behavioral abnormalities apparent from infancy and that has material basis in heterozygous mutation in the CNOT1 gene on chromosome 16q21.
Identifier: DOID:0081397
Synonyms: VIBOS
Parent terms: is a autosomal dominant disease; is a intellectual disability; is a syndrome; is a speech disorder
